GO term: negative regulation of cellular respiration
Species: Dictyostelium discoideum
Database: Gene Ontology annotations
Description: Any process that stops, prevents or reduces the frequency, rate or extent of cellular respiration.
Identifier: GO:1901856
Synonyms: down regulation of cellular respiration; down regulation of oxidative metabolic process; down regulation of oxidative metabolism; down-regulation of cellular respiration; down-regulation of oxidative metabolic process; down-regulation of oxidative metabolism
Parent terms: is a negative regulation of metabolic process; is a regulation of cellular respiration
Regulates: negatively regulates cellular respiration
Child terms with annotated genes: negative regulation of oxidative phosphorylation (1)
Aspect: biological process
Evidence codes: IBA biological aspect of ancestor

Genes annotated directly (1):
- lyrm5 (hypothetical protein): involved in, IBA
